Organism: Mus musculus
Source: Alliance of Genome Resources disease annotations
Evidence codes: IEA electronic annotation

Associated genes (1):
- Ltbp2 (latent transforming growth factor beta binding protein 2): implicated via orthology, IEA based on LTBP2 (Hsa)

Disease: Weill-Marchesani syndrome 3
A Weill-Marchesani syndrome that has material basis in homozygous mutation in the LTBP2 gene on chromosome 14q24.
Identifier: DOID:0061275
Synonyms: WMS3
Parent terms: is a Weill-Marchesani syndrome; is a autosomal recessive disease; is a Congenital Limb Deformities
